PMC6117931-12864 2018 5033 MOESM3 ESM.xlsx-Fay Heat LPStoThermoneutral LPS-Gene Symbol IRF6
Homo sapiens, Enrichr library Rummagene transcription factors

Study: PMC6117931
Set type: gene sets mined from supplementary tables of open-access papers
Resource: https://rummagene.com/

Genes (1018):
AAAS, ABCB8, ABHD1, ABHD3, ABLIM3, ACBD4, ACBD7, ACP5, ACTA2, ADAM19, ADAM22, ADAMTS15, ADAMTS19, ADAMTS20, ADAMTS4, ADAMTSL5, ADCY8, ADD2, ADGRA2, ADGRB1, ADGRD1, ADGRG4, ADGRL3, ADIPOQ, ADM2,
ADRA2B, ADRB1, AEBP1, AGAP3, AGBL5, AGRN, AHDC1, AHNAK2, AKR1D1, ALDOC, ALPL, AMIGO3, AMOTL2, AMT, ANAPC11, ANGPT4, ANK1, ANK2, ANKLE1, ANKRD13B, ANKRD13D, ANO1, AOC3, AP3S2, APBB1,
APC2, APOLD1, AQP4, AREG, ARHGAP23, ARHGAP44, ARHGDIG, ARHGEF17, ARHGEF4, ARID5A, ASAP3, ASIC1, ASIC2, ASIC3, ASIC4, ASPHD2, ASPN, ASTN1, ATF3, ATG9B, ATP5MC2, ATP6V1B1, ATRAID, ATXN7L2, B3GALT2,
B3GNT3, B9D2, BAAT, BARX1, BAZ2A, BBOX1, BCAR1, BCKDHA, BDKRB1, BGLAP, BHLHE40, BMP1, BMP4, BRINP1, BTNL2, C1QTNF1, C1QTNF5, C2CD4A, C7, CA4, CA8, CACNA1E, CACNA2D2, CACNB3, CAD,
CADPS, CAPG, CAPN8, CARMIL3, CASKIN1, CASTOR1, CAV2, CBLN2, CCDC102A, CCDC142, CCDC28B, CCDC3, CCL17, CCL4, CCL4L1, CCL4L2, CCN1, CCN2, CD109, CD34, CD5, CD6, CD9, CD93, CDC6,
CDH13, CDH19, CDH3, CDH4, CDHR4, CDK18, CDK2AP2, CDKN1A, CDON, CEBPA, CEBPB, CEBPD, CELA3A, CELA3B, CELF5, CELSR2, CENPA, CERCAM, CFP, CGN, CHAC1, CHAT, CHGA, CHRD, CHRDL2,
CHRFAM7A, CHRNA3, CHRNA7, CHST1, CIAO1, CISH, CKB, CKMT1A, CKMT1B, CLCF1, CLDN19, CLDN23, CLDN3, CLDN5, CLDN7, CLIC3, CLN3, CLVS2, CNGA4, CNNM1, CNTF, CNTFR, CNTN2, CNTN3, COL11A1,
COL13A1, COL14A1, COL15A1, COL16A1, COL18A1, COL19A1, COL1A1, COL1A2, COL20A1, COL24A1, COL27A1, COL28A1, COL2A1, COL5A1, COL6A6, COL7A1, COL8A1, COL8A2, COL9A2, COQ10A, COQ4, CORO2B, CORO6, CORO7, COX8A,
CPLANE2, CPLX2, CPN1, CPN2, CPXM1, CRABP2, CRELD1, CRIP2, CRLF1, CRMP1, CRP, CRTAC1, CRTC2, CRYAB, CS, CSAD, CSF1, CSPG4, CSRNP2, CSRP1, CTDNEP1, CTNNA2, CTSK, CTXN1, CUX2,
CYB561, CYP11A1, DAG1, DAZAP2, DBH, DBN1, DBNDD1, DCAF11, DCHS1, DCX, DDC, DDIT3, DDIT4, DDR2, DEPDC7, DEPTOR, DES, DGKG, DGUOK, DHDH, DHH, DHRS13, DIO3, DLL3, DMAC2,
DMD, DMTN, DNAJB5, DNAJC5G, DNER, DOHH, DOK5, DPP10, DPP6, DQX1, DRP2, DTNA, DUSP1, DUSP23, DUSP26, DUSP3, DUSP8, DYNC1I1, DYNLT4, EBF3, EBP, ECE2, ECH1, ECSIT, EDA2R,
EEF1A2, EEF1G, EGF, EGR1, EHD2, EIF4B, EIF4EBP2, EIF5A, EIF5AL1, ELAVL4, ELN, ELOVL2, ELP5, EMID1, EMILIN1, EMP1, ENG, ENGASE, ENTPD2, ENTREP2, EPHA2, ERBB2, ERBB3, ERBB4, EREG,
ESAM, ESPN, EXOSC5, EXTL1, F8, FAIM2, FAM13C, FAM171A2, FAM20A, FAM229A, FBLIM1, FBLN7, FERMT2, FERMT3, FEZ1, FGF1, FGF13, FGF14, FGFR1, FHIP1B, FHL5, FIBIN, FILIP1, FKBP10, FKBP11,
FLNA, FLOT1, FMNL3, FMOD, FOS, FOSL2, FOXB1, FOXD3, FOXE1, FOXF1, FOXO6, FOXS1, FPGS, FREM1, FRMD8, FRMD8P1, FRMPD3, FSTL3, FSTL5, FXYD6, FXYD6P3, FZD2, FZD8, G6PC1, G6PC3,
GABRA3, GADD45B, GAL, GAL3ST1, GALNT5, GALR1, GAP43, GCDH, GDF11, GDNF, GEMIN7, GFRA2, GFRA3, GFRA4, GGCX, GIT1, GJB1, GLDN, GLI1, GLIS2, GLYATL3, GMPPB, GNAZ, GNMT, GPAT2,
GPKOW, GPM6A, GPR142, GPR22, GPRC5A, GPRC5C, GRB7, GREM1, GREM2, GRHPR, GRIN2C, GRIN3B, GRM7, GRN, GTPBP3, GUCY2C, GZMM, H1-0, H2AJ, H2AX, HACL2, HAPLN3, HAS2, HAX1, HBA1,
HBA2, HDAC5, HDDC3, HEPACAM, HES1, HEY2, HEYL, HGH1, HIC1, HNRNPUL1, HOOK2, HOXD3, HR, HS3ST2, HS3ST3B1, HSPB1, HSPB7, HSPG2, HTR4, HYAL1, HYAL2, HYAL3, ICAM5, ID1, ID4,
IER5, IGFBP4, IGFBP5, IGSF11, IGSF21, IGSF9, IL11RA, IL17RC, IL17RE, IL1B, IL34, IL6R, INAFM2, INO80B, INO80E, IPO4, IRAG1, IRS2, IRX6, ISLR2, ISOC2, ISYNA1, ITGA11, ITGA2B, ITGA3,
ITGA7, JAKMIP3, JDP2, JMJD8, JPH3, JTB, JUN, JUNB, JUND, KANK3, KANK4, KANSL2, KAZALD1, KCNA6, KCNC4, KCNF1, KCNH2, KCNIP4, KCNJ9, KCNK3, KCNN3, KCNQ4, KCNT1, KCNV1, KEAP1,
KIAA1614, KIAA1755, KIF1A, KIF5A, KIFC2, KIRREL1, KIRREL3, KLF1, KLF2, KLF4, KLHDC8A, KLHDC8B, KLHL4, KMT5C, KNDC1, KRT18, KRT20, LAMA4, LAMB2, LAMC3, LAMTOR2, LBX2, LDHD, LGI3, LIF,
LIM2, LIMCH1, LINGO1, LLGL1, LMNA, LMO1, LMTK1, LOXL3, LRFN1, LRG1, LRRC15, LRRC20, LRRC4C, LRRC75B, LRRTM4, LSM10, LTBP2, LZTS2, LZTS3, MAB21L2, MAFF, MAMDC4, MAP1B, MAP2, MAP3K6,
MAP6, MAP7D1, MARVELD1, MATN2, MAX, MCAM, MCAT, MDGA2, MECP2, MED11, MED29, MEGF10, METRN, METTL25B, METTL27, MEX3B, MFAP2, MFRP, MGAM, MGAT1, MID1IP1, MID2, MIDN, MISP, MKRN3,
MMD2, MMEL1, MMP1, MMP11, MMP17, MMP27, MOG, MOGS, MPL, MPZ, MRI1, MRPL4, MRPL43, MRPL55, MRPS21, MRPS24, MST1, MST1L, MSX1, MTERF4, MTFP1, MTMR11, MTSS2, MUC2, MUC4,
MUS81, MUSTN1, MVD, MXRA7, MYH7, MYL9, MYO18A, MYOC, MZB1, NAALAD2, NAB2, NACAD, NAGK, NAGLU, NALCN, NAV1, NCAM2, NCKAP5L, NCS1, NDUFA13, NDUFAF3, NDUFB2, NDUFS8, NDUFV1, NEFH,
NEFL, NEFM, NFASC, NFIC, NFIX, NFKB2, NGFR, NHSL3, NICN1, NID2, NINJ2, NKX3-2, NLGN3, NLGN4X, NLGN4Y, NMNAT2, NOBOX, NOS1, NOS3, NPDC1, NPM2, NR1D1, NR2F1, NR4A1, NR4A2,
NR4A3, NRG2, NSG2, NT5C1A, NTN1, NTN3, NTRK1, OGDHL, OGG1, OLFM1, OLFML2A, OLFML2B, OLFML3, ONECUT3, OSBPL7, OSR2, OTUB1, OXTR, P2RX1, P4HA3, PACSIN1, PALLD, PALM, PAMR1, PAPPA2,
PARD6A, PAX2, PBXIP1, PC, PCBP3, PCDH10, PCDH17, PCK2, PCOLCE, PDE4C, PDF, PDGFC, PDLIM4, PDLIM7, PEAR1, PEBP4, PELP1, PFAS, PHC2, PHGDH, PHLDA2, PHLDA3, PHLDB1, PIM3, PKIB,
PLAAT1, PLCB1, PLCD3, PLCL1, PLCXD3, PLD3, PLEK2, PLEKHA6, PLEKHG5, PLEKHH3, PLEKHS1, PLIN4, PLP1, PLPPR3, PLVAP, PLXDC1, PMP22, PMVK, PNKP, PNMT, POLD2, POPDC2, PORCN, POU6F1, PPDPF,
PPEF1, PPIL1, PPOX, PPP1R12C, PPP1R15A, PPP1R1A, PPP1R1B, PPP1R1C, PPP2R1A, PREB, PRELP, PRKG1, PROCR, PRR15L, PRR7, PRRX1, PRRX2, PRSS35, PRUNE1, PRX, PSD, PSD2, PSMB6, PSRC1, PTCH2,
PTGDR, PTGER2, PTPMT1, PTPRN, PTPRR, PTPRZ1, QPCTL, QSOX1, QTRT1, RAB15, RAB3C, RAD9A, RAI2, RAP1GAP2, RAPGEF3, RAPGEFL1, RASA4, RASA4B, RASAL3, RASD1, RASGRF2, RASL11A, RASL11B, RASL12, RASSF1,
RASSF10, RBFOX2, RBM20, RBPMS, RBPMS2, RCCD1, REEP1, RELN, REM1, RENBP, RERG, RFX1, RGS11, RGS2, RGS5, RGS7BP, RHOB, RIMS3, RNF122, RNF19B, RNF207, RNF222, ROBO4, RORC, RPL18A,
RPS26, RPS26P11, RPS28, RPUSD3, RRAD, RTKN, RTN1, RTN2, RTN4RL2, RUNDC3A, RUSC2, RXFP2, RXRG, S100B, S1PR2, SAMD14, SATB2, SBK1, SCARA3, SCARA5, SCARF2, SCN2B, SCN9A, SCO2, SCRN2,
SCYL1, SDC3, SDK2, SELENOH, SELENOW, SEMA3F, SEMA3G, SEMA4B, SEMA4G, SEMA6C, SERF2, SERPING1, SFRP5, SFXN3, SGCA, SGCG, SGIP1, SHANK3, SHE, SHH, SHISA4, SHROOM4, SIX2, SKIC2, SLC10A4,
SLC12A5, SLC18A2, SLC25A39, SLC2A12, SLC35F1, SLC38A3, SLC4A1, SLC4A2, SLC5A6, SLC61A1, SLC6A15, SLC6A8, SLC7A14, SLIT1, SLIT2, SLIT3, SLN, SMAD4, SMTN, SMUG1, SNAP25, SNCA, SNCB, SNCG, SNTA1,
SNTB2, SNX21, SORBS1, SORBS3, SORCS1, SOX10, SOX11, SOX6, SOX8, SP1, SPAG5, SPATA2L, SPEG, SPOCK1, SPOCK2, SPP1, SPRYD3, SPTB, SPTBN2, SPTSSB, SRA1, SREBF1, SRPX2, SSBP4, ST6GAL2,
ST6GALNAC1, ST6GALNAC6, STAB2, STC1, STMN2, STMN3, STMN4, SUOX, SUV39H1, SV2C, SYDE1, SYN2, SYNDIG1, SYNPO2, SYPL2, SYT12, SYT4, SYT7, SYTL1, TACR2, TAF6, TAF6L, TAMALIN, TAPBP, TARBP2,
TBCB, TBXA2R, TCEA3, TCF15, TCF21, TCF7L1, TCN2, TENM4, TENT5B, TFE3, TFPI2, TGFB1, TGFB2, THBS1, THEM4, THY1, TIMCC, TIMELESS, TIMM10, TIMM13, TINAGL1, TKFC, TLX2, TM4SF4, TMEM101,
TMEM132A, TMEM132D, TMEM147, TMEM167B, TMEM198, TMEM200B, TMEM216, TMEM35B, TMEM59L, TMEM61, TMEM98, TMOD2, TMPRSS7, TMUB1, TNFAIP6, TNFRSF14, TNFRSF25, TNIP2, TNK2, TNS1, TNS4, TNXA, TNXB, TOMM6, TOX2,
TP53TG5, TPM1, TPM2, TPM4, TPPP3, TRABD2B, TRAPPC5, TRIM3, TRIM67, TRNP1, TRPM1, TRPT1, TSFM, TUBA1A, TUBAL3, TUBB, TUBB3, TWIST1, TYSND1, UAP1, UBA7, UBALD1, UBTD1, UCHL1, UGT1A10,
UGT1A7, UGT1A8, UGT1A9, UNC13A, UNC5A, UNC80, UPK3BL1, UQCC3, USHBP1, USP2, USP43, UTS2B, VASN, VAT1L, VEGFD, VGLL3, VIM, VIP, VPS72, VWA5B2, WBP1, WDR74, WDR76, WFDC1, WNK4,
WNT10A, WNT11, WNT4, WNT5B, WNT6, ZBTB47, ZFAND2B, ZFP36L1, ZFPM1, ZFPM2, ZFTRAF1, ZNF282, ZNF513, ZNF536, ZNF653, ZNF687, ZNF853, ZNRD2
